# GOBP_NEGATIVE_REGULATION_OF_HUMORAL_IMMUNE_RESPONSE

Organism: Homo sapiens
Source: MSigDB 2026.2.Hs, GO biological process

negative regulation of humoral immune response

Members (17):
- A2M (alpha-2-macroglobulin)
- C4BPA (complement component 4 binding protein alpha)
- C4BPB (complement component 4 binding protein beta)
- CD46 (CD46 molecule)
- CD55 (CD55 molecule (Cromer blood group))
- CD59 (CD59 molecule (CD59 blood group))
- CLU (clusterin)
- CR1 (complement C3b/C4b receptor 1 (Knops blood group))
- CR1L (complement C3b/C4b receptor 1 like)
- CR2 (complement C3d receptor 2)
- FCGR2B (Fc gamma receptor IIb)
- FOXJ1 (forkhead box J1)
- MASP1 (MBL associated serine protease 1)
- SERPING1 (serpin family G member 1)
- SPINK5 (serine peptidase inhibitor Kazal type 5)
- SUSD4 (sushi domain containing 4)
- VSIG4 (V-set and immunoglobulin domain containing 4)

Exact source: GO:0002921
